Organism: Homo sapiens
Source: miEAA, miRWalk Pathways mature

microRNAs (12):
- hsa-let-7a-5p
- hsa-let-7b-5p
- hsa-miR-1-3p
- hsa-miR-125b-5p
- hsa-miR-155-5p
- hsa-miR-193b-3p
- hsa-miR-21-5p
- hsa-miR-23b-3p
- hsa-miR-32-5p
- hsa-miR-484
- hsa-miR-615-3p
- hsa-miR-769-5p

microRNA set: P02748 Isoleucine biosynthesis
